MP_DECREASED_COCHLEAR_HAIR_CELL_STEREOCILIA_NUMBER
Mus musculus, MSigDB 2026.2.Mm, Mammalian Phenotype Ontology

decreased number (or less than the expected 100 or so) of the nonmotile, actin-filled specialized microvilli (stereocilia) normally arrayed on cochlear inner and outer hair cells

Exact source: MP:0004523

Members (31):
Actb Actg1 Adgrv1 Atoh1 Baiap2l2 Cdh23 Cib2 Cldn9 Crmp1 Eps8l2 Espn Espnl Eya1 Fscn2 Grxcr1 Ldhb Myo6 Myo7a Pcdh15 Pdzd7 Pjvk Pls1 Plscr5 Pou4f3 Ptprq
Ripor2 Slc7a14 Tprn Triobp Tshr Whrn
